negative regulation of cytokine production
Danio rerio, Gene Ontology annotations

Any process that stops, prevents, or reduces the rate of production of a cytokine.

Identifier: GO:0001818
Synonyms: down regulation of cytokine biosynthetic process; down regulation of cytokine production; down-regulation of cytokine biosynthetic process; down-regulation of cytokine production; downregulation of cytokine biosynthetic process; downregulation of cytokine production
Parent terms: is a regulation of cytokine production; is a negative regulation of gene expression; is a negative regulation of multicellular organismal process
Regulates: negatively regulates cytokine production
Child terms with annotated genes: negative regulation of type I interferon production (5); negative regulation of interleukin-1 production (2); negative regulation of tumor necrosis factor superfamily cytokine production (1); negative regulation of vascular endothelial growth factor production (1)
Aspect: biological process
Evidence codes: IEA electronic annotation; ISS sequence or structural similarity

Genes annotated directly (4):
- lgr4 (leucine rich repeat containing G protein-coupled receptor 4): involved in, ISS
- n4bp1 (nedd4 binding protein 1): involved in, ISS
- ppp1r11 (protein phosphatase 1, regulatory (inhibitor) subunit 11): involved in, ISS
- tyrobp (transmembrane immune signaling adaptor TYROBP): involved in, IEA

Further genes annotated to more specific terms (9):
ilrun, sars1, banf1, fxr1, ctps1a, gltpd2a, gpatch3, pias4a, cptp
